Organism: Homo sapiens
Source: Harmonizome dataset TargetScan Predicted Conserved microRNA Targets
Set type: microRNA
Association: target gene-microRNA associations predicted using conserved miRNA seed sequences
Measurement: association by computational motif search

Genes (241):
GPT2, GID4, TNK1, PIWIL1, SFR1, SEC11C, BNC2, PDGFRA, KLF9, PI4K2B, NSF, ZNF664, PPP4R1, PGBD5, DAB2, KCNH1, NPM1, NAPB, NFIB, GNAL, CEBPB, UNC119B, ARHGEF28, MGAT2, AGO4,
TATDN3, MICOS10, CREB5, SMPD3, ITGB1BP2, FBXO36, FANCF, ACE2, ANKRD45, AK4, KRTAP4-12, TMEM151A, TMEM209, EEF2, RO60, ORC5, NPLOC4, WEE2, RHEB, HCLS1, NEDD4L, DIXDC1, NHSL3, PPM1L, ZNF41,
USP27X, MAP3K2, PPP2R2C, ASCL1, NECAB1, TJP2, GRM7, LASP1, DOLPP1, PPM1B, ZCCHC2, ATP6V1C2, KCTD20, TCAIM, PHF20, C1orf56, GLS, UBE2F, RAB6A, ZNF652, ATCAY, CLINT1, CCT6A, TMEM268, GPR26,
TULP4, ARHGAP19, CHFR, PAPOLG, IKZF2, SLC8A1, KAT6B, AASDHPPT, ADRB1, STYX, EFNB2, ZBTB8B, OSBPL2, PIM3, AMOTL2, SORCS1, KCNG3, BCAS3, VHL, SLC38A1, ST6GALNAC3, UNC5B, ZBTB34, MN1, ZNF385C,
PIN4, GLIS3, ETV6, KCNQ3, NFYC, ACVR1B, BCDIN3D, HNF1B, NRGN, BPTF, ZBTB4, SP8, MMGT1, ELAVL1, FBXO45, LHX1, PRF1, SYT3, GIGYF2, TIMM50, AFDN, ABLIM1, KCNT2, ONECUT1, FAM167A,
HNRNPDL, TBKBP1, IFT70A, CBFA2T3, KCTD9, C21orf91, SPOPL, SLITRK4, LHFPL3, AHSG, TMPO, PLA2G4C, STIMATE, ADGRL2, NCAPH, SEC62, NSUN4, DCX, TSHZ2, LCLAT1, PCDH17, WDR82, SAMD12, TET3, PPP1R2,
ENC1, RBBP5, TEX261, YES1, CELF1, IKZF4, FLG2, ZC3H12B, EN2, EPHA5, TMEM50A, SAMTOR, NLGN1, GALNT6, PXMP4, ATP1B1, FOXO1, NCBP1, ETS1, MYO6, CNOT6L, LDLRAD3, LDAF1, BHLHE22, ARID3B,
RNF180, RCHY1, RAP1B, CHD6, BEND4, AGAP1, DTX4, STAG3L4, CUX2, NWD2, GLUD1, SCN2B, CPLX4, PHF21A, PURB, ZNRF2, GNAI2, THSD7A, PFKFB3, BRWD1, CCNL2, TTC9, WWP2, RLIM, ASH1L,
TCF4, SACM1L, NR2F2, RAB3B, CDK5R2, GNAT1, ZBTB41, CCSAP, SIKE1, FAXC, MTMR3, PARVA, RBFOX2, FAIM2, ZC3H12C, RIC3, MTDH, ORC4, NLN, SLC5A3, DCP2, APBA1, ERBB4, TSC1, KIAA1549L,
AOC3, KCNN3, ENAH, ARFGEF3, GTF2H5, ZNF24, CREBZF, FSTL1, NUFIP2, KDM2A, RC3H1, SPRY3, MAPK1, SH3PXD2A, KCNK10, TMEM26

Gene set: hsa-miR-4520b-3p
Link: http://www.targetscan.org/cgi-bin/targetscan/vert_70/targetscan.cgi?mirg=hsa-miR-4520b-3p
